Organism: Caenorhabditis elegans
Source: WormBase development annotations

Genes expressed at this stage: WBPaper00040986 (109):
alr-1, aptf-4, attf-2, attf-4, B0310.2, C25D7.10, C50F7.5, cdc-5L, ceh-16, ceh-21, ceh-27, ceh-36, ceh-41, ceh-43, ceh-6, cep-1, cnd-1, cwn-1, dhhc-10, die-1, dpl-1, dpy-31, dsl-1, eef-1A.1, egl-27,
egl-5, elt-1, elt-2, elt-6, eor-1, F16B12.6, F21D5.9, fkh-4, gadr-1, glp-1, his-72, hlh-1, hlh-16, hlh-26, hlh-3, hmg-1.2, hmg-11, hnd-1, hsp-3, irx-1, isw-1, lin-1, lin-11, lin-13, lin-26,
lin-32, lin-39, lir-2, lsy-27, mab-5, madf-10, mel-28, mep-1, mir-57, mml-1, moe-3, myrf-2, nfyb-1, nhr-171, nhr-2, nhr-23, nhr-25, nhr-49, nhr-57, nhr-67, nhr-68, nhr-69, nhr-79, nob-1, pal-1,
pax-3, pbrm-1, pes-1, pgp-2, pgp-3, pha-4, pros-1, R144.3, rbm-26, ref-1, ref-2, saeg-2, sdc-2, sdz-28, sdz-38, sea-1, skr-8, sma-9, sup-37, swsn-7, T22C8.3, tbx-11, tbx-35, tbx-38, tbx-8,
tbx-9, tlp-1, tps-2, ttx-3, unc-130, vab-7, zip-8, zip-9, ZK185.1

Life stage: 194 min post first-cleavage Ce
The time period encompassing the 194th minute post first cleavage at 20 Centigrade with respect to Sulston's lineage tree.
Identifier: WBls:0000305
Parent terms: is a occurrent; is a C. elegans life stage occurring during gastrulation; part of gastrulating embryo Ce
